His – Histidine Synthesis iModulon
Bacillus subtilis 168, iModulonDB, dataset nicolas

Regulator: YlxR
Function: Synthesis of histidine
Category: Amino Acids
Overlap with the known regulon: precision 100%, recall 19%
Method: independent component analysis of an RNA expression compendium
Expression variance explained: 1.43%

Member genes:
- hisF (BSU_34870): imidazole glycerol phosphate synthase (synthase subunit) [Amino acid transport and metabolism]
- hisA (BSU_34880): phosphoribosylformimino-5-aminoimidazole carboxamide ribotide isomerase, homologue to HisF [Amino acid transport and metabolism]
- hisH (BSU_34890): imidazole glycerol phosphate synthase (glutaminase subunit) [Amino acid transport and metabolism]
- hisB (BSU_34900): imidazoleglycerol-phosphate dehydratase [Amino acid transport and metabolism]
- hisD (BSU_34910): histidinol dehydrogenase [Amino acid transport and metabolism]
- hisG (BSU_34920): ATP phosphoribosyltransferase [Amino acid transport and metabolism]
- hisZ (BSU_34930): histidyl-tRNA synthetase [Amino acid transport and metabolism]
- S1332 (new_3589361_3589438_c): 5'UTR of hisZ
